HOXB13 (homeobox B13)
Homo sapiens, DoRothEA

Confidence scale: A (highest, curated) to E (lowest, predicted from motifs or co-expression)

Confidence C, negative mode of regulation (1):
- TCF4 (transcription factor 4)

Confidence C, positive mode of regulation (45):
MID1, RYR2, ARHGAP32, THRB, ADAM7, RALGAPA1, COP1, SEMA3C, EPB41L2, PCNX1, AKAP13, BNC2, CNTN4, ERG, SND1, TDRD3, LNX1, TRIO, DNAH11, FRYL, ESR1, TAFA1, RFX3, COL14A1, STARD13,
DLG2, EXOC4, PSD3, NFIA, THSD7A, NUMB, SVIL, MRTFB, GHR, RIT2, PDE4D, DOCK4, DOCK9, CNTNAP5, MAP1B, ESRRG, ANK3, CTNNAL1, NRXN1, SGIP1
